XXYLT1-AS1
Homo sapiens, Enrichr library lncHUB lncRNA Co-Expression

Set type: genes whose expression correlates most with the named gene across public RNA-seq samples
Resource: https://amp.pharm.mssm.edu/lnchub/

Genes (100):
- WASF2 (WASP family member 2)
- FAM186B (family with sequence similarity 186 member B)
- ALG1L2 (ALG1 chitobiosyldiphosphodolichol beta-mannosyltransferase like 2)
- SPDYE21 (speedy/RINGO cell cycle regulator family member E21)
- CD9 (CD9 molecule)
- ABCC1 (ATP binding cassette subfamily C member 1 (ABCC1 blood group))
- TTF2 (transcription termination factor 2)
- ATAD5 (ATPase family AAA domain containing 5)
- CNOT1 (CCR4-NOT transcription complex subunit 1)
- TBCCD1 (TBCC domain containing 1)
- PRKX (protein kinase cAMP-dependent X-linked catalytic subunit)
- NUTM2G (NUT family member 2G)
- ZNF280C (zinc finger protein 280C)
- ADGRF3 (adhesion G protein-coupled receptor F3)
- PCYT1A (phosphate cytidylyltransferase 1A, choline)
- DVL3 (dishevelled segment polarity protein 3)
- TET3 (tet methylcytosine dioxygenase 3)
- ZNF169 (zinc finger protein 169)
- DLG1 (discs large MAGUK scaffold protein 1)
- SYK (spleen associated tyrosine kinase)
- C12orf56 (chromosome 12 open reading frame 56)
- UBXN7 (UBX domain protein 7)
- EBLN2 (endogenous Bornavirus like nucleoprotein 2)
- MACROH2A1 (macroH2A.1 histone)
- VPS8 (VPS8 subunit of CORVET complex)
- ZXDC (ZXD family zinc finger C)
- TRMT2B (tRNA methyltransferase 2B)
- SPDYE1 (speedy/RINGO cell cycle regulator family member E1)
- TNRC6B (trinucleotide repeat containing adaptor 6B)
- SPDYE16 (speedy/RINGO cell cycle regulator family member E16)
- CASP2 (caspase 2)
- NECTIN1 (nectin cell adhesion molecule 1)
- CLDN20 (claudin 20)
- EIF4G1 (eukaryotic translation initiation factor 4 gamma 1)
- ZNF207 (zinc finger protein 207)
- WDFY2 (WD repeat and FYVE domain containing 2)
- OPA1 (OPA1 mitochondrial dynamin like GTPase)
- PROSER3 (proline and serine rich 3)
- S100Z (S100 calcium binding protein Z)
- TP63 (tumor protein p63)
- FYTTD1 (forty-two-three domain containing 1)
- SLC12A6 (solute carrier family 12 member 6)
- TRA2B (transformer 2 beta homolog)
- CNTRL (centriolin)
- XXYLT1 (xyloside xylosyltransferase 1)
- BCL11A (BCL11 transcription factor A)
- NBEAL2 (neurobeachin like 2)
- TET2 (tet methylcytosine dioxygenase 2)
- ELF4 (E74 like ETS transcription factor 4)
- SPDYE2 (speedy/RINGO cell cycle regulator family member E2)
- ZNF639 (zinc finger protein 639)
- ZC3HAV1L (ZC3HAV1 like)
- SPDYE5 (speedy/RINGO cell cycle regulator family member E5)
- SENP5 (SUMO specific peptidase 5)
- YEATS2 (YEATS domain containing 2)
- REL (REL proto-oncogene, NF-kB subunit)
- TSSK4 (testis specific serine kinase 4)
- CRLF3 (cytokine receptor like factor 3)
- PPARGC1B (PPARG coactivator 1 beta)
- ANAPC1 (anaphase promoting complex subunit 1)
- POLQ (DNA polymerase theta)
- RNF168 (ring finger protein 168)
- ACTL6A (actin like 6A)
- ZFP64 (ZFP64 zinc finger protein)
- PAK2 (p21 (RAC1) activated kinase 2)
- MIS18BP1 (MIS18 binding protein 1)
- WDR53 (WD repeat domain 53)
- PSMD2 (proteasome 26S subunit ubiquitin receptor, non-ATPase 2)
- BTBD18 (BTB domain containing 18)
- KMT2D (lysine methyltransferase 2D)
- GJB7 (gap junction protein beta 7)
- TEC (tec protein tyrosine kinase)
- RBM14 (RNA binding motif protein 14)
- MOB1A (MOB kinase activator 1A)
- NEMP2 (nuclear envelope integral membrane protein 2)
- ZBED4 (zinc finger BED-type containing 4)
- TMEM185B (transmembrane protein 185B)
- IKBKE (inhibitor of nuclear factor kappa B kinase subunit epsilon)
- ARHGEF5 (Rho guanine nucleotide exchange factor 5)
- ACAP2 (ArfGAP with coiled-coil, ankyrin repeat and PH domains 2)
- ALG3 (ALG3 alpha-1,3- mannosyltransferase)
- TMEM44 (transmembrane protein 44)
- NCAPD2 (non-SMC condensin I complex subunit D2)
- ABCC5 (ATP binding cassette subfamily C member 5)
- PRICKLE3 (prickle planar cell polarity protein 3)
- ABCA13 (ATP binding cassette subfamily A member 13)
- STK38 (serine/threonine kinase 38)
- TMPPE (transmembrane protein with metallophosphoesterase domain)
- XRCC3 (X-ray repair cross complementing 3)
- TMEM41A (transmembrane protein 41A)
- MFN1 (mitofusin 1)
- LSG1 (large 60S subunit nuclear export GTPase 1)
- PDCD10 (programmed cell death 10)
- SPDYE6 (speedy/RINGO cell cycle regulator family member E6)
- GMPS (guanosine monophosphate synthase)
- VTI1A (vesicle transport through interaction with t-SNAREs 1A)
- IGF2BP2 (insulin like growth factor 2 mRNA binding protein 2)
- SPDYE2B (speedy/RINGO cell cycle regulator family member E2B)
- LRCH3 (leucine rich repeats and calponin homology domain containing 3)
- RREB1 (ras responsive element binding protein 1)
